# trazodone

Organism: Rattus norvegicus
Source: DrugCentral

Targets (7):
- Adra1b (adrenoceptor alpha 1B): pKi 7.215; gpcr
- Adra1a (adrenoceptor alpha 1A): pIC50 6.93; gpcr
- Htr1a (5-hydroxytryptamine receptor 1A): pKi 6.65; gpcr
- Htr2a (5-hydroxytryptamine receptor 2A): pIC50 7.77; gpcr
- Htr2c (5-hydroxytryptamine receptor 2C): antagonist; pKi 6.7; gpcr
- Htr1b (5-hydroxytryptamine receptor 1B): pKi 6.081; gpcr
- Pgrmc1 (progesterone receptor membrane component 1): pKi 6.083; membrane receptor
